Organism: Mus musculus
Source: Enrichr library MGI Mammalian Phenotype Level 4 2024
Set type: genes associated with a phenotype
Resource: http://www.informatics.jax.org/

Genes (10):
Cav1, CCL13, Cebpa, Cidec, Klf3, Lep, Lpin2, Ppard, Pparg, Tnn

Set: Abnormal Gonadal Fat Pad Morphology MP:0005335
